Organism: Xenopus tropicalis
Source: Alliance of Genome Resources disease annotations
Evidence codes: IEA electronic annotation

Associated genes (1):
- aldh18a1 (aldehyde dehydrogenase 18 family member A1): implicated via orthology, IEA based on ALDH18A1 (Hsa)

Disease: autosomal dominant cutis laxa 3
An autosomal dominant cutis laxa characterized by thin skin with visible veins and wrinkles, cataract or corneal clouding, clenched fingers, pre- and postnatal growth retardation, moderate intellectual disability, and a combination of muscle hypotonia with brisk muscle reflexes that has material basis in heterozygous mutation in the ALDH18A1 gene on chromosome 10q24.
Identifier: DOID:0070131
Synonyms: ADCL3
Parent terms: is a autosomal dominant cutis laxa
